Organism: Danio rerio
Source: Alliance of Genome Resources disease annotations
Evidence codes: IEA electronic annotation

Associated genes (1):
- b4gat1 (beta-1,4-glucuronyltransferase 1): implicated via orthology, IEA based on B4GAT1 (Hsa)

Disease: congenital muscular dystrophy-dystroglycanopathy type A13
A congenital muscular dystrophy-dystroglycanopathy type A that has material basis in homozygous or compound heterozygous mutation in B4GAT1 on 11q13.2.
Identifier: DOID:0111238
Synonyms: congenital muscular dystrophy-dystroglycanopathy with brain and eye anomalies type A13; MDDGA13; muscular dystrophy-dystroglycanopathy (congenital with brain and eye anomalies), Type A, 13; Walker-Warburg syndrome or muscle-eye-brain disease, B3GNT1-related; Walker-Warburg syndrome or muscle-eye-brain disease, B4GAT1-related; Walker-Warburg syndrome or muscle-eye-brain disease, B4GNT1-related
Parent terms: is a congenital muscular dystrophy-dystroglycanopathy type A
